Transcription factor: HMBOX1 (homeobox containing 1)
Species: Homo sapiens
Database: ChEA3 tissue library, colon
Content: genes co-expressed with the factor in samples of this tissue

Co-expressed genes (300):
NOTCH2NLA, BMS1P1, TIMM23B, RP11-1023L17.1, RP11-252A24.2, BAZ2B, CREB1, POLR1HASP, KIF27, ZNF518A, ZNF701, RP11-526A4.1, UBE2Q2P2, PARGP1, INO80D, SLC25A51, ZC3H6, SPDYE5, RP3-472M2.2, RP11-504P24.3, ZNF141, GTF2IP12, CASP8AP2, LINC01347, ZNF808,
CTC-527H23.1, SUZ12P1, MRPS31P5, ZNF417, PA2G4P4, DNM1P51, TAOK1, SMG1P6, ADAM20, ZC3H12B, OR7E126P, ATAD2B, RP11-726G1.1, MLYCD, RP11-33B1.1, PFN1P2, SPECC1L-ADORA2A, PDXDC2P, ZNF718, UHRF2P1, GNRHR, TAC4, RP11-308D16.2, ROCK1, GPATCH2L,
NUTM2B, BMS1P2, GUSBP2, TAS2R12P, BMS1P4, SLC71A3P, ZNF154, SPDYE1, CDH9, RP11-458D21.5, LCORL, HAPSTR1, LRP2BP, ACYP2, TTN, AKAP13, PLEKHM3, SNX18P3, ULK4, STX17, ZNF460, USP3, SMG1P1, CCDC180, NBPF1,
ARID2, ZNF292, RP11-1396O13.1, CCDC200, AMZ1, RP11-576N17.3, ANKRD26, AF131215.1, PEX5L, CH17-472G23.4, ANKRD18CP, RP3-449O17.1, AC093642.5, METTL21EP, FKBP4P1, LDHAL6FP, PARG, NPM1P43, TRIM17, EPC1, PHC3, NBPF12, RP11-381O7.3, RP11-353N4.5, ANKRD20A4P,
ANKRD20A1, FRG1HP, CH17-472G23.2, ZNF407, CTTNBP2NL, DIAPH2, DCP1A, RP11-574E24.3, ZNF462, CD99P1, RP3-354N19.3, ADAM20P1, TULP4, ZNF550, CSPG4P11, MYO9A, CR848007.2, RP11-572F4.1, SMIM35, BP-2189O9.2, ULK4P1, CEP164P1, RP11-1280N14.3, MTHFD1P1, WDR7,
DISC1, ALG1L2, AC002429.5, LDHAL6B, DMXL2, SYT16, ACSM4, CC2D2B, ZNF969P, ZNF573, FDPSP7, ANKRD18A, AC007875.2, BMS1P12, CTC-250P20.2, NR2E3, RP11-52B19.10, SMG1, RP11-260N14.1, AC092835.2, CTD-2285G11.1, RPL18P10, OR7E13P, LINC00674, RP11-146B14.1,
ZNF345, KHDRBS2, PRIM2, RAB40A, RP11-15B24.5, ZNF267, ULK4P2, SLC16A6P1, HERC1, RP11-18B3.2, PABPC1L2A, CCDC196, RP11-98L12.2, UBE2Q2P1, RP11-1277A3.2, LRRC7, RP11-244E17.1, ZNF608, KRT6C, GAN, CDC50CP, SLC44A3-AS1, RP11-755J8.1, KAT6B, VDAC1P8,
PRR13P1, RP11-340E6.1, GOLGA8R, TMED11P, TIAM2, RP11-495P10.10, PDPK2P, LCOR, TNRC6B, RPS3AP34, MRPS6P2, CSNK1A1P1, RP11-231C14.6, NPM1P26, RP11-440I14.4, CROCCP3, RPL23AP34, RBMY2TP, DLGAP2, CALR4P, NFATC3, HMGN2P35, PZP2P, HCG22, ZNF845,
RP11-23J9.7, TMEM260, RRN3P2, CSNK1G1, AC092881.1, PRSS51, RPL23AP1, EIF4ENIF1, RP1-283E3.4, COX7BP2, ZNF254, RSU1P3, POLK, CLEC20A, TMC3, MGAM2, GTF2H2C, ACKR5, BIRC6, SBF2, ZNF790, ENPP7P4, SUMO2P8, ENPP7P10, RP11-815J4.6,
RP11-586K12.13, SCAPER, LRRC77P, LRIG2, KIF28P, PTP4A1P6, RP11-1281K21.2, RP11-100G15.12, ZFP92, OR14A2, BPHL, RP11-6B6.3, ENPP7P1, GANC, SMG1P5, NCOR1, HNRNPA1P17, DIS3L2, OR52H2P, RPL13P6, DPY19L2P2, SEC22B, TANC2, RP11-17M15.2, LRRTM2,
DLEU1, SMIM8, WDFY3, BPIFB9P, GPR79P, ENPP7P2, PFN1P10, OR2A1, RP11-848G14.2, AP000769.1, CCDC179, RP11-424E7.6, ZNF782, RP11-74M13.5, SMURF2P1, YTHDF3, AC005154.7, HNRNPA1P62, UBE2L2, CCPG1, ZNF512, VPS13B, AC130709.1, SCAMP1, SLC12A5,
AC016582.2, RP11-508N22.9, RRN3P3, OR5BK1P, AC004381.8, RP13-726E6.2, TUNAR, HMGN2P38, FAM238A, RP11-206L10.8, ZNF705EP, PFN1P4, ARHGAP11B, RP11-403I13.9, PGA5, LRRC37A, ZNF839P1, ZFP90, RP11-885B4.2, AC006116.20, RP11-111F5.5, AC007283.4, TMF1, CEACAM20, RBMY2EP
